GO term: regulation of the force of skeletal muscle contraction
Species: Mus musculus
Database: Gene Ontology annotations
Description: Any process that modulates the frequency, rate or extent of the force of skeletal muscle contraction. The force of skeletal muscle contraction is produced by acto-myosin interaction processes through the formation of cross bridges.
Identifier: GO:0014728
Parent terms: is a regulation of skeletal muscle contraction by chemo-mechanical energy conversion
Aspect: biological process
Evidence codes: IBA biological aspect of ancestor; IEA electronic annotation; IMP mutant phenotype; ISO sequence orthology

Genes annotated directly (3):
- Actn3 (actinin alpha 3): involved in, IMP PMID:17828264
- Kbtbd13 (kelch repeat and BTB (POZ) domain containing 13): acts upstream of or within, IMP PMID:31671076; ISO PMID:31671076 | involved in, IBA
- Myh7 (myosin, heavy polypeptide 7, cardiac muscle, beta): involved in, IEA; ISO
